Organism: Caenorhabditis elegans
Source: Alliance of Genome Resources curated wild-type expression

Genes expressed here (4):
- elt-6 (Transcription factor elt-6): (Nematoda Life Stage, in situ reporter) PMID:11532911
- egl-18 (Putative transcription factor egl-18): (Nematoda Life Stage, in situ reporter) PMID:11532911
- let-23 (Receptor tyrosine-protein kinase let-23;receptor protein-tyrosine kinase): (Nematoda Life Stage, in situ reporter) PMID:25144461
- ten-1 (EGF-like domain-containing protein;Teneurin-1;Tox-GHH domain-containing protein): (Nematoda Life Stage, in situ reporter) PMID:15936327

Structure: ABplpppapp
embryonic cell
Identifier: WBbt:0005958
Parent terms: is a apoptotic cell; is a embryonic cell
